# Hip Dysplasia

Organism: Homo sapiens
Source: Harmonizome dataset DisGeNET Gene-Disease Associations
Set type: disease
Association: gene-disease associations curated from genetic association studies
Measurement: genetic association by data aggregation from genome-wide association and other genetic association studies

The presence of developmental dysplasia of the hip. (Human Phenotype Ontology, HP_0001385)

Genes (126):
- PGAP2 (post-GPI attachment to proteins 2)
- HDAC8 (histone deacetylase 8)
- PIGW (phosphatidylinositol glycan anchor biosynthesis class W)
- EBP (EBP cholestenol delta-isomerase)
- IFNA13 (interferon alpha 13)
- ASPN (asporin)
- SHPK (sedoheptulokinase)
- FARS2 (phenylalanyl-tRNA synthetase 2, mitochondrial)
- FZD2 (frizzled class receptor 2)
- KCNAB2 (potassium voltage-gated channel subfamily A regulatory beta subunit 2)
- TRAPPC11 (trafficking protein particle complex subunit 11)
- POLR1A (RNA polymerase I subunit A)
- CCDC47 (coiled-coil domain containing 47)
- UFSP2 (UFM1 specific peptidase 2)
- AP3B1 (adaptor related protein complex 3 subunit beta 1)
- COL9A1 (collagen type IX alpha 1 chain)
- MATN3 (matrilin 3)
- IRX5 (iroquois homeobox 5)
- PIEZO2 (piezo type mechanosensitive ion channel component 2)
- GSC (goosecoid homeobox)
- DVL1 (dishevelled segment polarity protein 1)
- COL6A1 (collagen type VI alpha 1 chain)
- UMPS (uridine monophosphate synthetase)
- PPP1R2C (PPP1R2 family member C)
- VPS33A (VPS33A core subunit of CORVET and HOPS complexes)
- INPP5K (inositol polyphosphate-5-phosphatase K)
- GDF5 (growth differentiation factor 5)
- COMP (cartilage oligomeric matrix protein)
- ATAD3A (ATPase family AAA domain containing 3A)
- GH1 (growth hormone 1)
- COL1A2 (collagen type I alpha 2 chain)
- ZNF469 (zinc finger protein 469)
- SELENON (selenoprotein N)
- ANKRD11 (ankyrin repeat domain 11)
- ADAMTS2 (ADAM metallopeptidase with thrombospondin type 1 motif 2)
- COL2A1 (collagen type II alpha 1 chain)
- TTN (titin)
- DVL3 (dishevelled segment polarity protein 3)
- AP4M1 (adaptor related protein complex 4 subunit mu 1)
- CEP152 (centrosomal protein 152)
- MYO18B (myosin XVIIIB)
- SMC1A (structural maintenance of chromosomes 1A)
- NIN (ninein)
- PIGY (phosphatidylinositol glycan anchor biosynthesis class Y)
- POLR3A (RNA polymerase III subunit A)
- TONSL (tonsoku like, DNA repair protein)
- HSPG2 (heparan sulfate proteoglycan 2)
- PLK4 (polo like kinase 4)
- SETD5 (SET domain containing 5)
- PRDM16 (PR/SET domain 16)
- CCDC8 (coiled-coil domain containing 8 subunit of 3M complex)
- KANSL1 (KAT8 regulatory NSL complex subunit 1)
- CHD7 (chromodomain helicase DNA binding protein 7)
- NIPBL (NIPBL cohesin loading factor)
- MBD5 (methyl-CpG binding domain protein 5)
- RERE (arginine-glutamic acid dipeptide repeats)
- RBBP8 (RB binding protein 8, endonuclease)
- SLC6A3 (solute carrier family 6 member 3)
- BICD2 (BICD cargo adaptor 2)
- PUF60 (poly(U) binding splicing factor 60)
- MMP13 (matrix metallopeptidase 13)
- ATRIP (ATR interacting protein)
- PIGL (phosphatidylinositol glycan anchor biosynthesis class L)
- PIGV (phosphatidylinositol glycan anchor biosynthesis class V)
- BPTF (bromodomain PHD finger transcription factor)
- PGAP3 (post-GPI attachment to proteins phospholipase 3)
- USP9X (ubiquitin specific peptidase 9 X-linked)
- ATR (ATR checkpoint kinase)
- AP4B1 (adaptor related protein complex 4 subunit beta 1)
- VPS33B (VPS33B late endosome and lysosome associated)
- AFG2A (AAA ATPase AFG2A)
- GMNN (geminin DNA replication inhibitor)
- MECOM (MDS1 and EVI1 complex locus)
- MYH7 (myosin heavy chain 7)
- THOC2 (THO complex subunit 2)
- ARSB (arylsulfatase B)
- AP4S1 (adaptor related protein complex 4 subunit sigma 1)
- GLE1 (GLE1 RNA export mediator)
- COL1A1 (collagen type I alpha 1 chain)
- CPAP (centrosome assembly and centriole elongation protein)
- MAPK8 (mitogen-activated protein kinase 8)
- SLC35A3 (solute carrier family 35 member A3)
- SEMA4D (semaphorin 4D)
- COL9A3 (collagen type IX alpha 3 chain)
- NGLY1 (N-glycanase 1)
- PCNT (pericentrin)
- CENPE (centromere protein E)
- COL9A2 (collagen type IX alpha 2 chain)
- RNF13 (ring finger protein 13)
- SH3PXD2B (SH3 and PX domains 2B)
- TBX4 (T-box transcription factor 4)
- SMC3 (structural maintenance of chromosomes 3)
- MMP9 (matrix metallopeptidase 9)
- CACNA1C (calcium voltage-gated channel subunit alpha1 C)
- SLC26A2 (solute carrier family 26 member 2)
- HNRNPK (heterogeneous nuclear ribonucleoprotein K)
- PRDM5 (PR/SET domain 5)
- WDR19 (WD repeat domain 19)
- VDR (vitamin D receptor)
- LMNA (lamin A/C)
- GLI3 (GLI family zinc finger 3)
- RAB11B (RAB11B, member RAS oncogene family)
- TRPV4 (transient receptor potential cation channel subfamily V member 4)
- TRAIP (TRAF interacting protein)
- KMT2A (lysine methyltransferase 2A)
- ATN1 (atrophin 1)
- FA2H (fatty acid 2-hydroxylase)
- GUSB (glucuronidase beta)
- LZTR1 (leucine zipper like post translational regulator 1)
- SKI (SKI proto-oncogene)
- EXT1 (exostosin glycosyltransferase 1)
- SIL1 (SIL1 nucleotide exchange factor)
- ATP6V1E1 (ATPase H+ transporting V1 subunit E1)
- HOXA11 (homeobox A11)
- VIPAS39 (VPS33B interacting protein, apical-basolateral polarity regulator, spe-39 homolog)
- PIGO (phosphatidylinositol glycan anchor biosynthesis class O)
- WNT5A (Wnt family member 5A)
- SLC2A10 (solute carrier family 2 member 10)
- DICER1 (dicer 1, ribonuclease III)
- GABRD (gamma-aminobutyric acid type A receptor subunit delta)
- FOXC1 (forkhead box C1)
- RAD21 (RAD21 cohesin complex component)
- TRPS1 (transcriptional repressor GATA binding 1)
- AP4E1 (adaptor related protein complex 4 subunit epsilon 1)
- IFNA1 (interferon alpha 1)
- ATP7A (ATPase copper transporting alpha)

Link: https://www.disgenet.org/browser/0/1/0/C1328407
